Organism: Saccharomyces cerevisiae
Source: YeastEnrichr library GO Biological Process 2018
Set type: genes annotated to a Gene Ontology biological process

Genes (11):
- FPS1 (Fps1p)
- GUP1 (O-acyltransferase)
- GUP2 (putative O-acyltransferase)
- HXT11 (hexose transporter HXT11)
- HXT13 (hexose transporter HXT13)
- HXT15 (hexose transporter HXT15)
- HXT16 (hexose transporter HXT16)
- HXT17 (hexose transporter HXT17)
- ITR1 (myo-inositol transporter ITR1)
- ITR2 (myo-inositol transporter ITR2)
- STL1 (glucose-inactivated glycerol proton symporter STL1)

Gene set: polyol transport (GO:0015791)
